Transcription factor: ZBTB38 (zinc finger and BTB domain containing 38)
Species: Homo sapiens
Database: ChEA3 tissue library, cervix
Content: genes co-expressed with the factor in samples of this tissue

Co-expressed genes (300):
DZIP1, SGCB, AMIGO2, SYT1, RASL11B, ZSCAN23, PCDHGB5, SMIM43, TRAM1L1, PCDHB6, IL13RA2, PCDHGA7, TRPC1, CYYR1, SRPX, TMX4, HS3ST3A1, MAP4K4, KCTD8, TWSG1, MMP14, EVC2, ZNF491, ACVR1C, ELOVL4,
RADX, DKK3, MCC, RAP2A, PKIA, BMPR2, ANTXR2, ZNF354C, CCDC8, RAB23, LPAR1, KATNAL1, PCDHA11, PCDHGC5, CGGBP1, PCDHGC3, ZNF879, SEC24D, EDNRA, GPR176, ESM1, ANKRD50, CAMK2N1, PHEX, TPT1,
DKK1, PRKAR1A, CCDC184, AKAP11, AIDA, EIF4A2P1, SPIN1, LCA5, OSBPL8, NTM, EHD3, SLC66A1LP, ADH5, MAP10, ELK3, UBE2H, DSTN, ADD1, CYGB, PCDHAC1, B3GALNT1, SNAI2, CCIN, WDFY1, ZFP28,
TCAF1, ZNF606, TFPI2, GPR150, ZMYND11, WWTR1, ZNF214, PCDHGB3, PTPN13, S1PR1, AK3, PALM2AKAP2, TCF7L1, FAM114A1, TPM4, SERINC1, FBXL21P, TRIP12, FRMPD4, RGS7, MAGEE1, RP11-163O19.8, CDH20, SLFN5, TBX18,
RIN2, GPR161, PRXL2A, GALNT5, PRKG2, TPST1, EIF5A2, NT5E, SLC26A7, SEPTIN11, SCOC, PCDHGA11, SNX7, BBS7, COG6, H2BW2, TSPYL5, MSANTD3-TMEFF1, NHLRC1, PCDHGA2, SLC2A12, MIMS2, EEA1, PTHLH, LRRCC1,
CFH, RBM46, CORO1C, PCDHGB4, GAS2, CUL3, FAM3C, HEBP2, SEMA3C, NOL4, SFRP1, MICU3, NFIX, GPRASP2, RAI14, NIPAL2, RET, DCBLD1, C12orf75, PRNP, SLC4A3, ZNF726, SLC44A1, LRRC66, SFTPD,
TMEM184C, RND3, RCBTB1, NR0B1, LRATD1, NECAB1, SUCO, RNF146, ZNF730, GOLGA5, SMARCA5, FAM131B, SPMAP2L, HNRNPUL2, ARL9, MTMR6, RPL29P19, INSYN2B, UBE2E3, KIF3C, FNDC4, APLF, MAGEH1, ARL1, ZC4H2,
ZNF658B, ZNF287, ZNF518B, LL0XNC01-240C2.1, KCTD10, RFX8, CPNE3, PDPN, CLDN11, IL17D, CCNI, SEPTIN2, SCARB2, SLC27A6, FAT4, C19orf18, ARHGAP29, SOX30, LRRC63, CNN3, HGSNAT, PWWP3B, DIRC1, CCNG2, RASA1,
MBOAT2, KPNA3, HFM1, STEAP1, PCDHB3, SCYL2, MCFD2, PCDHA3, TMED7, PCDHGA4, EVA1A, TMX3, BEX2, ITM2B, IRS1, ARMCX1, GNAQ, HERC3, MMP16, CDH13, CLIP4, RP11-529A4.7, JHY, AC013461.1, WIF1,
CORO2B, ATP5PBP5, EPHB2, GRIP1, TRAPPC6B, ZNF658, SCPEP1, PI4K2B, TACC1, PIK3CA, CDC50A, PTPRA, SLC26A10P, GTF2A1, CEP170, CD109, KLHL4, CALD1, C1orf21, CTD-2623N2.3, NUDT11, EXOC5, FGF7, GOPC, ARFIP1,
PCDHGB7, SLC9D1, KDSR, AP3S1, MDFIC, FGF5, DPYSL3, CMPK1, SOX9, RBM24, TCEAL2, TMBIM1, UBLCP1, KAT14, MMD, MAPK10, PCDHGA9, LL0XNC01-116E7.1, ACTR2, FAM20A, OXCT2P1, ARL6, FAM162B, PDGFC, PCDHGC4,
MOB1B, SESTD1, TMSB15A, MACROH2A2, ADAM9, C18orf54, FAM171A1, PCDHGB2, COL1A2, CLIC4, SRPX2, SERINC3, PRRX1, TMEM100, SPHKAP, PCDHGA3, PCDHA7, PRDM8, ASNSD1, ZNF542P, TLE1, WNT2, RPL7AP28, RPS6KA2, LHFPL6
